microRNA set: SRPX
Species: Homo sapiens
Database: miEAA, miRTarBase mature

microRNAs (1):
hsa-miR-26b-5p
